Organism: Sus scrofa
Source: Gene Ontology annotations
Aspect: molecular function
Evidence codes: IBA biological aspect of ancestor; IEA electronic annotation; ISS sequence or structural similarity

Genes annotated directly (6):
- ATP5IF1 (ATP synthase inhibitory factor subunit 1): enables, IEA; ISS; IBA
- FNIP1 (folliculin interacting protein 1): enables, IBA; IEA
- FNIP2 (folliculin interacting protein 2): enables, IBA; IEA
- HDAC6 (histone deacetylase 6): enables, IEA
- PLN (phospholamban): enables, IEA; IBA
- TSC1 (TSC complex subunit 1): enables, IEA

GO term: ATPase inhibitor activity
Binds to and stops, prevents or reduces an ATP hydrolysis activity.
Identifier: GO:0042030
Synonyms: adenosinetriphosphatase inhibitor
Parent terms: is a molecular function inhibitor activity
